mmu-miR-7007-5p
Mus musculus, DIANA-TarBase v9

Targets supported by HITS-CLIP (4):
Dip2c, Idh1, Rreb1, Setd5
